Neuroepithelioma, Peripheral
Homo sapiens, DisGeNET, all sources

UMLS: C3489398
Class: Neoplastic Process

Score below 0.1, mostly text-mined (7):
B2M ERBB2 FLI1 NRG1 LIF CD99 TP53
